Organism: Homo sapiens
Source: Harmonizome dataset GO Biological Process Annotations 2025
Set type: biological process
Association: gene-biological process associations from curated gene annotations
Measurement: association by literature curation

Genes (19):
IPO5, KPNA1, KPNA2, KPNA3, KPNA4, KPNA5, KPNA6, KPNA7, KPNB1, MMAB, NUP35, NUP54, RANBP2, RGPD1, RGPD2, RGPD3, RGPD4, RGPD5, RGPD8

Set: NLS-bearing protein import into nucleus
The directed movement of a protein bearing a nuclear localization signal (NLS) from the cytoplasm into the nucleus, across the nuclear membrane. (Gene Ontology, GO_0006607)
Link: http://amigo.geneontology.org/amigo/term/GO:0006607
